# TTF2 (transcription termination factor 2)

Organism: Homo sapiens
Source: RegNetwork

Targets (19):
PDCD6IP SMAD1 CLPB MYBL2 MYB SKIL TACC3 CDC5L HNRNPA1 KIF4A DCP1A SMAD7 MATR3 HNRNPA2B1 TSG101 PRDX4 TNIP1 DRAP1 TPO
